Set: PDR5
Species: Saccharomyces cerevisiae
Database: YeastEnrichr library PPI Hubs BioGRID 2018
Set type: interaction partners of the named gene

Genes (83):
- AIM4 (Aim4p)
- AIM41 (Aim41p)
- BFR1 (Bfr1p)
- CCR4 (CCR4-NOT core exoribonuclease subunit CCR4)
- CCW12 (Ccw12p)
- COS1 (Cos1p)
- CSM3 (Csm3p)
- DHH1 (DExD/H-box ATP-dependent RNA helicase DHH1)
- DIP5 (dicarboxylic amino acid permease)
- ECM27 (Ecm27p)
- ELO3 (fatty acid elongase ELO3)
- EMA19 (Ema19p)
- ESP1 (separase)
- FET4 (Fet4p)
- FLC2 (flavin adenine dinucleotide transporter FLC2)
- FMP45 (Fmp45p)
- FUN12 (translation initiation factor eIF5B)
- FUN26 (nucleoside transmembrane transporter FUN26)
- GLE1 (nucleoporin GLE1)
- HHT1 (histone H3)
- HHT2 (histone H3)
- HKR1 (Hkr1p)
- HNM1 (Hnm1p)
- HRD1 (E3 ubiquitin-protein ligase HRD1)
- HSP104 (chaperone ATPase HSP104)
- HXT1 (hexose transporter HXT1)
- HXT5 (hexose transporter HXT5)
- HXT7 (hexose transporter HXT7)
- ISW1 (chromatin-remodeling ATPase ISW1)
- MCH5 (riboflavin transporter)
- MCM5 (MCM DNA helicase complex subunit MCM5)
- MRH1 (Mrh1p)
- NAB2 (mRNA-binding protein NAB2)
- NCE102 (Nce102p)
- NCR1 (sphingolipid transporter)
- NRT1 (nicotinamide riboside transporter)
- ORM2 (sphingolipid homeostasis protein ORM2)
- OST2 (dolichyl-diphosphooligosaccharide-protein glycotransferase)
- OTU1 (ubiquitin-specific protease OTU1)
- PAT1 (deadenylation-dependent mRNA-decapping factor PAT1)
- PDR12 (ATP-binding cassette multidrug transporter PDR12)
- PDR5 (ATP-binding cassette multidrug transporter PDR5)
- PMA1 (H(+)-exporting P2-type ATPase PMA1)
- PMT1 (dolichyl-phosphate-mannose-protein mannosyltransferase PMT1)
- POM33 (nucleoporin POM33)
- PRY3 (Pry3p)
- PTR2 (Ptr2p)
- PUF2 (Puf2p)
- PUF3 (mRNA-binding protein PUF3)
- QDR2 (cation transporter)
- RAS2 (Ras family GTPase RAS2)
- RAX2 (Rax2p)
- RPL16A (60S ribosomal protein uL13 RPL16A)
- RTN1 (Rtn1p)
- SBP1 (Sbp1p)
- SCP160 (Scp160p)
- SDS23 (Sds23p)
- SEO1 (putative permease SEO1)
- SER1 (O-phospho-L-serine:2-oxoglutarate transaminase)
- SFK1 (Sfk1p)
- SMF2 (divalent metal ion transporter SMF2)
- SNQ2 (ATP-binding cassette transporter SNQ2)
- SSA1 (Hsp70 family ATPase SSA1)
- SSB1 (Hsp70 family ATPase SSB1)
- SUR7 (Sur7p)
- TMA108 (Tma108p)
- TMA46 (translation machinery-associated protein TMA46)
- TMN3 (Tmn3p)
- TMS1 (Tms1p)
- TPO1 (polyamine transporter TPO1)
- TPO2 (spermine transporter)
- UBC
- URN1 (Urn1p)
- UTP10 (snoRNA-binding rRNA-processing protein UTP10)
- YAP3 (Yap3p)
- YCK1 (serine/threonine protein kinase YCK1)
- YCK2 (serine/threonine protein kinase YCK2)
- YGR026W (uncharacterized protein)
- YGR266W (uncharacterized protein)
- YND1 (apyrase)
- YNL208W (uncharacterized protein)
- YOL075C (uncharacterized protein)
- ZRT1 (high-affinity Zn(2+) transporter ZRT1)
